Organism: Escherichia coli K-12
Source: Gene Ontology annotations
Aspect: biological process
Evidence codes: IBA biological aspect of ancestor; IEA electronic annotation; IMP mutant phenotype

Genes annotated directly (14):
- rffC (dTDP-4-amino-4,6-dideoxy-D-galactose acyltransferase): involved in, IMP PMID:2166030; IEA
- rffG (dTDP-glucose 4,6-dehydratase 2): involved in, IEA
- rffH (glucose-1-phosphate thymidylyltransferase 2): involved in, IEA
- rffM (UDP-N-acetyl-D-mannosaminuronic acid transferase): acts upstream of or within, IMP PMID:2166030 | involved in, IEA
- wecA (UDP-N-acetylglucosamine--undecaprenyl-phosphate N-acetylglucosaminephosphotransferase): acts upstream of or within, IMP PMID:1730666 | involved in, IEA
- wecB (UDP-N-acetylglucosamine 2-epimerase): involved in, IMP PMID:2166030; IEA
- wecC (UDP-N-acetyl-D-mannosamine dehydrogenase): involved in, IMP PMID:2166030; IEA
- wecE (dTDP-4-dehydro-6-deoxy-D-glucose transaminase): acts upstream of or within, IMP PMID:2166030 | involved in, IEA
- wecF (TDP-N-acetylfucosamine:lipid II N-acetylfucosaminyltransferase): acts upstream of or within, IMP PMID:2166030 | involved in, IEA
- wecH (O-acetyltransferase WecH): acts upstream of or within, IMP PMID:16936038 | involved in, IEA; IBA
- wzxE (lipid IIIECA flippase): acts upstream of or within, IMP PMID:12621029 | involved in, IEA
- wzyE: acts upstream of or within, IMP PMID:16199561 | involved in, IEA
- wzzE: acts upstream of or within, IMP PMID:10515954 | involved in, IEA
- ycfT (inner membrane protein YcfT): involved in, IBA

GO term: enterobacterial common antigen biosynthetic process
The chemical reactions and pathways resulting in the formation of the enterobacterial common antigen, an acidic polysaccharide containing N-acetyl-D-glucosamine, N-acetyl-D-mannosaminouronic acid, and 4-acetamido-4,6-dideoxy-D-galactose. A major component of the cell wall outer membrane of Gram-negative bacteria.
Identifier: GO:0009246
Synonyms: enterobacterial common antigen anabolism; enterobacterial common antigen biosynthesis; enterobacterial common antigen formation; enterobacterial common antigen synthesis
Parent terms: is a polysaccharide biosynthetic process; is a enterobacterial common antigen metabolic process; is a carbohydrate derivative biosynthetic process
